Organism: Candidozyma auris
Source: Gene Ontology annotations
Aspect: molecular function
Evidence codes: IEA electronic annotation

Genes annotated directly (1):
- CJI97_005579: enables, IEA

Further genes annotated to more specific terms (1):
B9J08_005497

GO term: malic enzyme activity
Catalysis of the oxidative decarboxylation of malate with the concomitant production of pyruvate.
Identifier: GO:0004470
Parent terms: is a malate dehydrogenase activity
Child terms with annotated genes: malate dehydrogenase (decarboxylating) (NAD+) activity (1)
